Phenotype: dopaminergic neuron differentiation
Species: Danio rerio
Database: ZFIN single-gene phenotypes, by affected structure or process
Description: The process in which a neuroblast acquires the specialized structural and functional features of a dopaminergic neuron, a neuron that secretes dopamine.
Identifier: GO:0071542
Parent terms: is a neuron differentiation
Aspect: biological process

Genes whose perturbation gives this phenotype (5):
- arnt2 (aryl hydrocarbon receptor nuclear translocator 2): (process quality) arnt2<m1055/m1055> ZDB-PUB-090302-11; (process quality) WT + MO3-arnt2 ZDB-PUB-090302-11
- manf (mesencephalic astrocyte-derived neurotrophic factor): (process quality) WT + MO2-manf + MO3-manf ZDB-PUB-120822-5
- pink1 (PTEN induced kinase 1): (process quality) pink1<sh397/sh397> ZDB-PUB-130923-1; (process quality) WT + MO7-pink1 ZDB-PUB-130923-1
- sim1a (SIM bHLH transcription factor 1a): (process quality) WT + MO2-sim1a ZDB-PUB-090302-11
- zdhhc15b (zDHHC palmitoyltransferase 15b): (disrupted) AB + MO1-zdhhc15b ZDB-PUB-150623-9
